Cardiac, Facial, and Digital Anomalies with Developmental Delay
Rattus norvegicus, Rat Genome Database disease ontology annotations

Identifier: DOID:9002555
Synonyms: CAFDADD; TRAF7-ASSOCIATED HEART DEFECT-DIGITAL ANOMALIES-FACIAL DYSMORPHISM-MOTOR AND SPEECH DELAY SYNDROME; TRAF7-RELATED CONDITION; TRAF7-RELATED DEVELOPMENTAL DELAY, CONGENITAL ANOMALIES, AND DYSMORPHIC FEATURES; TRAF7-RELATED DISORDER; TRAF7-RELATED SYNDROME
Parent terms: is a Multiple Abnormalities
Evidence codes: ISO sequence orthology

Genes annotated directly (2):
- Lrp2 (LDL receptor related protein 2): ISO from ClinVar PMID:25741868
- Traf7 (TNF receptor associated factor 7): ISO from OMIM; ISO from ClinVar PMID:25741868
